Organism: Homo sapiens
Source: Enrichr library Rare Diseases GeneRIF ARCHS4 Predictions
Set type: genes associated with a disease
Resource: https://www.ncbi.nlm.nih.gov/gene/about-generif

Genes (200):
FOXL2NB, SLC1A6, ACBD7, GALR1, INTU, RILPL1, BCAS4, ZNF670-ZNF695, FBXO15, NXNL2, STRC, SHISA9, RLBP1, PPP5D1P, CATSPERG, POU5F2, TMC2, PLA2G4C, LHFPL5, MYH15, HTN1, SPATA6L, NT5DC3, CTC-281F24.3, ZNF37A,
LINC02898, CCDC169, RNFT2, ZNF891, ODF2L, HYKK, IMPG2, ZNF674, ZNF793, TMEM213, GNAT1, PCDHA4, KCNV1, ZNF483, CLN5, P2RX5-TAX1BP3, OPRD1, MORN3, RP11-307A17.2, RPE65, AP006285.1, CACNA1A, HLA-L, TSLIG3C, ZNF814,
CDKL5, YWHAQP5, PI16, RP11-169L17.3, TTC7B, ASPA, VPS53, RP11-15G8.1, AC016712.1, ZNF442, TRIM73, GSG1, EFCAB3, RCVRN, CFAP97D1, ACOT11, SAG, PDE6A, EFCAB12, RP1-76C18.1, AKR1B15, KCNE4, RUFY2, DOC2A, NCMAP,
F2RL3, MBD5, GTF2IP7, TMEM212, SFXN2, ABCB9, ZNF557, RP11-551L14.4, ZNF385C, RGR, MAGI2, CEP126, BEST1, USH2A, CNR2, EPB41L4A, AP002962.1, ACSL6, RBP3, RPS6KL1, ZNF37BP, ACKR2, ADAMTSL3, LINC02210, PCDHB1,
POLN, ASXL3, MPV17L, WDPCP, CATSPER2, RP5-1000K24.2, WTIP, AC156455.2, KCNJ6, TPH2, ATP1A4, KIAA2012, STOML1, MTRFR, C12orf76, SLC22A8, PDZD7, CFAP69, FAM221A, CARD14, GABPB2, WFDC1, PKD1L2, SLC14A2, RHO,
NPFFR1, RPAP2, CA5A, IMPG1, ZNF519, SEC14L6, FAM153CP, INO80C, WHAMMP3, TCF23, BCO1, C2orf92, FRK, OR7D2, KSR2, HCN1, ZNF713, SLC9A4, ZC3H11D, CFAP92, CCDC30, PCDHGA8, FAM228B, ZNF382, GPR143,
DISP2, ZDHHC15, MAP3K12, SLC35E3, KLC3, AP4S1, AGO3, UNC13C, EFCAB6, ZNF280D, USHBP1, PCARE, SLC27A1, OLA1P3, ZNF716, C2orf81, KIR3DX1, FGF13, MYCBPAP, HCAR1, RP11-153M7.3, GSTO2, CATSPERB, ZNF785, RGPD5,
EYS, CCDC125, CYB5R5, ZNF19, TMEM120B, AL023806.1, SLC7A14, ASB3, ZNF471, UNC80, AIPL1, EPHA10, ADGRD2, ZBTB8B, SPIRE2, RP11-536C10.3, ZNF70, CCDC122, RP11-455G16.1, ZBTB8A, TIGD1, CRX, MCF2L2, RP5-1063M23.3, AP006285.2

Gene list: Night blindness congenital stationary
